Set: abnormal oligodendrocyte physiology
Species: Mus musculus (genes given as human orthologs)
Database: Harmonizome dataset MPO Gene-Phenotype Associations
Description: any functional anomaly of the neuroglia of the central nervous system that form the insulating myelin sheath of axons in the CNS (Mammalian Phenotype Ontology, MP_0008917)
Link: http://www.informatics.jax.org/searches/Phat.cgi?id=MP:0008917
Set type: phenotype
Association: gene-phenotype associations from phenotyping studies of knockout mice
Measurement: association by various assays depending on phenotype

Genes (9):
- CNTF (ciliary neurotrophic factor)
- GFAP (glial fibrillary acidic protein)
- GJC2 (gap junction protein gamma 2)
- KIF14 (kinesin family member 14)
- MAN2C1 (mannosidase alpha class 2C member 1)
- NFASC (neurofascin)
- S1PR5 (sphingosine-1-phosphate receptor 5)
- TENM4 (teneurin transmembrane protein 4)
- TNFRSF21 (TNF receptor superfamily member 21)
